CHLORQUINALDOL
Homo sapiens, Probes & Drugs

Targets (5):
- APEX1 (apurinic/apyrimidinic endodeoxyribonuclease 1): biochemical pActivity 5.27
- BLANDM-1: biochemical pActivity 5.62
- BOTA: biochemical pActivity 5.0
- MAPT (microtubule associated protein tau): biochemical pActivity 7.6
- RORC (RAR related orphan receptor C): biochemical pActivity 6.15
